Compound: PD224953
Species: Homo sapiens
Database: Probes & Drugs

Targets (4):
- BIRC2 (baculoviral IAP repeat containing 2): biochemical pActivity 6.69
- BIRC7 (baculoviral IAP repeat containing 7): covalent; biochemical pActivity 6.55
- XIAP (X-linked inhibitor of apoptosis): biochemical pActivity 6.32
- BIRC3 (baculoviral IAP repeat containing 3): biochemical pActivity 6.43
